Organism: Homo sapiens
Source: miEAA, GO Annotations indirect mature

microRNAs (31):
- hsa-miR-1-3p
- hsa-miR-1182
- hsa-miR-1238-3p
- hsa-miR-129-5p
- hsa-miR-1470
- hsa-miR-153-5p
- hsa-miR-1915-5p
- hsa-miR-24-3p
- hsa-miR-3674
- hsa-miR-4252
- hsa-miR-4292
- hsa-miR-4469
- hsa-miR-4524a-3p
- hsa-miR-4524b-3p
- hsa-miR-4667-3p
- hsa-miR-4725-5p
- hsa-miR-4732-5p
- hsa-miR-4786-3p
- hsa-miR-486-3p
- hsa-miR-486-5p
- hsa-miR-502-5p
- hsa-miR-504-5p
- hsa-miR-618
- hsa-miR-660-3p
- hsa-miR-670-3p
- hsa-miR-6791-5p
- hsa-miR-6808-3p
- hsa-miR-6832-5p
- hsa-miR-6841-3p
- hsa-miR-6852-5p
- hsa-miR-7973

microRNA set: purine nucleoside metabolic process (GO:0042278)
